# transcription repressor complex (GO:0017053)

Organism: Rattus norvegicus
Source: miEAA, GO Annotations indirect mature

microRNAs (14):
- rno-miR-141-3p
- rno-miR-93-5p
- rno-miR-29a-3p
- rno-miR-26b-5p
- rno-miR-34a-5p
- rno-miR-21-5p
- rno-miR-7b
- rno-miR-16-5p
- rno-miR-181a-5p
- rno-miR-30a-5p
- rno-miR-7a-5p
- rno-miR-30b-5p
- rno-miR-322-5p
- rno-miR-30c-5p
